Organism: Rattus norvegicus
Source: Rat Genome Database disease ontology annotations
Evidence codes: ISO sequence orthology

Genes annotated directly (4):
- Gm2a (ganglioside GM2 activator): ISO PMID:10364519
- Hexa (hexosaminidase subunit alpha): ISO from ClinVar PMID:28492532
- Snca (synuclein alpha): ISO PMID:12657883
- Sncb (synuclein, beta): ISO PMID:12657883

Further genes annotated to more specific terms (2):
Hexb Ccl3

Disease: GM2 gangliosidosis
A gangliosidosis that is characterized by excessive accumulation of ganglioside GM2 and related glycolipids in the lysosomes.
Identifier: DOID:3321
Synonyms: G(M2) Gangliosidoses; GM2 gangliosidose; GM2 gangliosidoses; GM>2< gangliosidosis
Parent terms: is a gangliosidosis
Child terms with annotated genes: Tay-Sachs disease (2); Sandhoff disease (2)
